Organism: Caenorhabditis elegans
Source: Alliance of Genome Resources curated wild-type expression

Genes expressed here (27):
- nlp-21 (Neuropeptide-Like Protein): (Nematoda Life Stage, in situ reporter) PMID:17612406
- twk-7 (TWiK family of potassium channels protein 7): (Nematoda Life Stage, in situ reporter) PMID:27535928
- unc-40 (Netrin receptor unc-40): (Nematoda Life Stage, in situ reporter) PMID:8861903
- gab-1 (Gamma-aminobutyric acid receptor subunit beta): (Nematoda Life Stage, in situ reporter) PMID:27740909
- acr-14 (AcetylCholine Receptor): (Nematoda Life Stage, in situ reporter) PMID:17612406; (Nematoda Life Stage, in situ reporter) PMID:15780142
- rpy-1 (43 kDa receptor-associated protein of the synapse homolog): (Nematoda Life Stage, in situ reporter) PMID:15780142; (Nematoda Life Stage, in situ reporter) PMID:17612406
- unc-55 (Nuclear hormone receptor unc-55): (Nematoda Life Stage, in situ reporter) PMID:9852581; (Nematoda Life Stage, in situ reporter) PMID:27634571; 1 more
- lin-52 (Protein lin-52): (Nematoda Life Stage, in situ reporter) PMID:18284693
- tig-2 (TGF-beta family profile domain-containing protein): (Nematoda Life Stage, in situ reporter) PMID:17612406
- inx-3 (Innexin-3): (Nematoda Life Stage, in situ reporter) PMID:19621339
- lgc-37 (Ligand-Gated ion Channel): (Nematoda Life Stage, in situ reporter) PMID:27740909
- unc-63 (Acetylcholine receptor subunit alpha-type unc-63): (Nematoda Life Stage, in situ reporter) PMID:15280391
- lgc-46 (putative ligand-gated ion channel 46): (Nematoda Life Stage, in situ reporter) PMID:17612406
- syg-1 (Ig-like domain-containing protein;Synaptogenesis protein syg-1): (Nematoda Life Stage, in situ reporter) PMID:17612406
- sto-4 (Stomatin-4): (Nematoda Life Stage, in situ reporter) PMID:17612406
- lin-29 (C2H2-type domain-containing protein;Zinc finger transcription factor lin-29): (adult Ce, expression assay) PMID:30599092; (L4 larva Ce, expression assay) PMID:30599092
- unc-7 (Innexin;Innexin unc-7): (Nematoda Life Stage, in situ reporter) PMID:19432959
- mab-9 (T-box protein 12): (Nematoda Life Stage, in situ reporter) PMID:15780142; (Nematoda Life Stage, in situ reporter) PMID:17612406; 1 more
- unc-32 (V-type proton ATPase 116 kDa subunit a 1): (Nematoda Life Stage, in situ reporter) PMID:11110798
- exc-7 (RRM domain-containing protein): (newly molted young adult hermaphrodite Ce, expression assay) PMID:32550450
- crim-1: (Nematoda Life Stage, in situ reporter) PMID:17869238
- plr-1 (putative E3 ubiquitin-protein ligase plr-1): (Nematoda Life Stage, in situ reporter) PMID:25448694
- nssp-84 (neuronal small secreted protein): (Nematoda Life Stage, in situ reporter) PMID:18284693
- unc-3 (Transcription factor unc-3): (Nematoda Life Stage, immunohistochemistry) PMID:9502737
- F55C12.4 (uncharacterized protein): (Nematoda Life Stage, in situ reporter) PMID:17612406; (Nematoda Life Stage, in situ reporter) PMID:15780142
- acr-15 (Acetylcholine receptor subunit alpha-type acr-15): (Nematoda Life Stage, in situ reporter) PMID:17612406
- hmr-1 (Cadherin-related hmr-1): (Nematoda Life Stage, in situ reporter) PMID:11790304

Further genes annotated to more specific terms (36):
ceh-30, ceh-41, unc-42, ceh-82, nsy-7, ceh-48, mab-5, unc-4, ceh-58, ceh-88, ceh-39, zag-1, ceh-74, ceh-13, ceh-44, ceh-20, ceh-18, zfh-2, flp-7, coq-8, ace-2, unc-8, vab-3, sng-1, unc-17,
lin-39, ceh-89, lin-41, ceh-38, ceh-100, cho-1, unc-62, unc-53, nmgp-1, avr-15, ceh-21

Structure: AS neuron
Neuron class of eleven motoneurons, with cell bodies in the ventral cord, which innervate dorsal muscles.
Identifier: WBbt:0005334
Parent terms: is a motor neuron; is a cholinergic neuron
Child terms with annotated genes: AS11 (35); AS10 (30); AS9 (30); AS8 (31); AS7 (32); AS6 (32); AS5 (33); AS4 (33); AS3 (32); AS2 (33); AS1 (30)
